Phenotype: Reduced tissue alpha-N-acetylgalactosaminidase activity
Species: Homo sapiens
Database: Human Phenotype Ontology gene annotations
Description: Concentration or activity of alpha-N-acetylgalactosaminidase (EC 3.2.1.49) is below the limits of normal. The activity can be measured in multiple tissues including cultured fibroblasts.
Identifier: HP:4000202
Parent terms: is a Abnormal enzyme activity in cultured fibroblasts

Genes with this phenotype in their diseases (1):
- NAGA (alpha-N-acetylgalactosaminidase): alpha-N-acetylgalactosaminidase deficiency type 1 (OMIM:609241)
